GO term: dihydrobiopterin metabolic process
Species: Homo sapiens
Database: Gene Ontology annotations
Description: The chemical reactions and pathways involving a dihydrobiopterin, a reduced pteridine derivative related to folic acid; it acts as an electron carrier in tyrosine biosynthesis and its quinoid form is produced by oxidation of tetrahydrobiopterin in several biological hydroxylation reactions.
Identifier: GO:0051066
Synonyms: dihydropterin metabolic process; dihydropterin metabolism
Parent terms: is a pteridine-containing compound metabolic process
Aspect: biological process
Evidence codes: TAS traceable author statement

Genes annotated directly (1):
- QDPR (quinoid dihydropteridine reductase): involved in, TAS PMID:3033643
